Organism: Homo sapiens
Source: miEAA, miRTarBase mature

microRNAs (29):
- hsa-miR-10b-5p
- hsa-miR-124-3p
- hsa-miR-196b-3p
- hsa-miR-19a-5p
- hsa-miR-19b-1-5p
- hsa-miR-19b-2-5p
- hsa-miR-2052
- hsa-miR-20a-3p
- hsa-miR-26b-5p
- hsa-miR-3154
- hsa-miR-369-5p
- hsa-miR-4659a-5p
- hsa-miR-4659b-5p
- hsa-miR-4747-5p
- hsa-miR-4776-3p
- hsa-miR-4777-3p
- hsa-miR-5196-5p
- hsa-miR-5590-5p
- hsa-miR-5701
- hsa-miR-6079
- hsa-miR-638
- hsa-miR-654-3p
- hsa-miR-671-5p
- hsa-miR-6728-3p
- hsa-miR-6819-3p
- hsa-miR-6828-5p
- hsa-miR-6877-3p
- hsa-miR-7515
- hsa-miR-9500

microRNA set: NR4A3
